Organism: Homo sapiens
Source: Harmonizome dataset HMDB Metabolites of Enzymes
Set type: metabolite
Association: protein-metabolite associations by manual literature curation
Measurement: association by literature curation

Genes (34):
APOA1, APOA4, APOA5, APOB, APOC3, APOE, CD36, CEL, CES1, CETP, CPT1A, CPT1B, CPT2, DGAT1, DGAT2, LIPA, LIPC, LIPE, LIPF, LIPG, LPL, MGLL, MOGAT1, MOGAT2, MOGAT3,
MTTP, P4HB, PLB1, PNLIP, PNLIPRP1, PNLIPRP2, PNPLA3, PNPLA4, SLC27A1

Gene list: TG(14:0/18:3(6Z,9Z,12Z)/18:2(9Z,12Z))
Link: http://www.hmdb.ca/metabolites/HMDB42556
